TORC2 signaling
Mus musculus, Gene Ontology annotations

A series of intracellular molecular signals mediated by TORC2; TOR (rapamycin-insensitive companion of TOR) in complex with at least Rictor (regulatory-associated protein of TOR), or orthologs of, and other signaling components.

Identifier: GO:0038203
Synonyms: TORC2 signal transduction
Parent terms: is a TOR signaling
Aspect: biological process
Evidence codes: IBA biological aspect of ancestor; IDA direct assay; IEA electronic annotation; IMP mutant phenotype; ISO sequence orthology; ISS sequence or structural similarity

Genes annotated directly (11):
- Sesn3 (sestrin 3): involved in, IMP PMID:25377878
- Syap1 (synapse associated protein 1): involved in, IMP PMID:23300339; IBA; IEA; ISO
- Mapkap1 (mitogen-activated protein kinase associated protein 1): involved in, IDA PMID:23142081; IDA PMID:23684622; IDA PMID:26235620; IDA PMID:33850054; 3 more
- Pink1 (PTEN induced putative kinase 1): involved in, IEA; ISO
- Prr5 (proline rich 5 (renal)): involved in, IBA
- Pik3ca (phosphatidylinositol-4,5-bisphosphate 3-kinase catalytic subunit alpha): acts upstream of or within, ISO PMID:31915252
- Mtor (mechanistic target of rapamycin kinase): acts upstream of or within, ISO; ISO PMID:31915252 | involved in, IDA PMID:18566586; IDA PMID:18566587; IDA PMID:21321111; IDA PMID:23142081; 10 more
- Rictor (RPTOR independent companion of MTOR, complex 2): involved in, IMP PMID:24670654; IDA PMID:29232555; IDA PMID:33850054; ISS; 3 more
- Prr5l (proline rich 5 like): involved in, IMP PMID:22609986; IBA; IEA; ISO
- Sesn2 (sestrin 2): acts upstream of or within, ISO PMID:31915252
- Mlst8 (MTOR associated protein, LST8 homolog (S. cerevisiae)): acts upstream of or within, ISO | involved in, ISS; IEA; ISO

Genes annotated directly: acts upstream of or within, ISO (6):
- Ep300 (E1A binding protein p300)
- Gsk3b (glycogen synthase kinase 3 beta)
- Otud7b (OTU domain containing 7B)
- Rps6kb1 (ribosomal protein S6 kinase B1)
- Tbk1 (TANK-binding kinase 1)
- Traf2 (TNF receptor-associated factor 2)
